Organism: Homo sapiens
Source: Probes & Drugs

Targets (17):
- ACHE (acetylcholinesterase (Yt blood group)): biochemical pActivity 4.32
- ALDH1A1 (aldehyde dehydrogenase 1 family member A1): biochemical pActivity 4.4
- ALOX15 (arachidonate 15-lipoxygenase): biochemical pActivity 5.5
- BCHE (butyrylcholinesterase): biochemical pActivity 4.68
- CFTR (CF transmembrane conductance regulator): biochemical pActivity 4.67
- CYP1A2 (cytochrome P450 family 1 subfamily A member 2): biochemical pActivity 5.2
- DNAB: biochemical pActivity 4.76
- FFP: biochemical pActivity 4.05
- GOPC (golgi associated PDZ and coiled-coil motif containing): biochemical pActivity 4.67
- HKDC1 (hexokinase domain containing 1): biochemical pActivity 5.37
- HSD17B10 (hydroxysteroid 17-beta dehydrogenase 10): biochemical pActivity 4.55
- KDM4E (lysine demethylase 4E): biochemical pActivity 5.05
- L3MBTL1 (L3MBTL histone methyl-lysine binding protein 1): biochemical pActivity 4.55
- PTPN11 (protein tyrosine phosphatase non-receptor type 11): biochemical pActivity 5.1
- RAD51 (RAD51 recombinase): biochemical pActivity 4.94
- TDP1 (tyrosyl-DNA phosphodiesterase 1): biochemical pActivity 4.4
- USP2 (ubiquitin specific peptidase 2): biochemical pActivity 5.4

Compound: DEOXYVASICINONE
